Organism: Drosophila melanogaster
Source: Gene Ontology annotations
Aspect: cellular component
Evidence codes: HDA high-throughput direct assay; IBA biological aspect of ancestor; IDA direct assay; IEA electronic annotation; IPI physical interaction; ISS sequence or structural similarity; NAS non-traceable author statement; TAS traceable author statement

Genes annotated directly (72):
- 14-3-3epsilon (14-3-3epsilon): located in, HDA PMID:25294944
- ALiX (ALG-2 interacting protein X): located in, IDA PMID:25635693
- alphaTub84B (alpha-Tubulin at 84B): located in, IDA PMID:18567627
- ana2 (anastral spindle 2): located in, IDA PMID:21920316
- asl (asterless): located in, IDA PMID:18854586
- asp (abnormal spindle): located in, IDA PMID:11283617
- aurA (aurora A): colocalizes with, IDA PMID:21402878 | is active in, IBA | located in, IDA PMID:11827981
- Bub1 (Bub1 kinase): located in, IDA PMID:15075237
- Cam (Calmodulin): located in, IDA PMID:25031429; HDA PMID:25294944; IDA PMID:26620907
- Cen (Centrocortin): located in, IDA PMID:19427213; IDA PMID:32160541
- Cep135 (Centrosomal protein 135kDa): located in, IDA PMID:19321663; IDA PMID:20392737
- CG10874 (uncharacterized protein): located in, ISS
- CG7886 (uncharacterized protein): is active in, IBA | located in, ISS; IEA
- chb (chromosome bows): located in, IDA PMID:10899121; IEA
- Chro (Chromator): located in, IDA PMID:15821938; IDA PMID:22855526
- cnn (centrosomin): is active in, IBA | located in, IDA PMID:19528326; IDA PMID:23749319; IDA PMID:8582295; IDA PMID:8653793; 1 more
- corto (corto): located in, IDA PMID:9463384; IEA
- Cp190 (Centrosomal protein 190kD): located in, IDA PMID:14996941; IDA PMID:15572022; IDA PMID:16051175; IDA PMID:26649574; 4 more
- DCTN1-p150 (Dynactin 1, p150 subunit): located in, IDA PMID:17046997
- del (deadlock): located in, IDA PMID:16616913; IEA
- Dlic (Dynein light intermediate chain): colocalizes with, IDA PMID:22685323
- Fign (Fidgetin): located in, IDA PMID:17452528; IEA
- fzr (fizzy-related): located in, IDA PMID:12082076
- fzy (fizzy): located in, IDA PMID:12082076
- gammaTub23C (gamma-Tubulin at 23C): is active in, IBA | located in, NAS PMID:10037793; NAS PMID:18003974; IDA PMID:34660584; NAS PMID:34660584; 1 more
- gammaTub37C (gamma-Tubulin at 37C): is active in, IBA | located in, NAS PMID:10037793; NAS PMID:18003974; IDA PMID:18567627; IEA
- Gorab (Golgin, RAB6 interacting): located in, IDA PMID:29892014; IDA PMID:33704067; IEA
- Grip128 (Grip128): located in, IDA PMID:11134079; NAS PMID:18003974
- Grip163 (Grip163): located in, IDA PMID:11134079; NAS PMID:18003974
- Grip71 (Grip71): is active in, IBA | located in, NAS PMID:18003974
- Grip75 (Grip75): located in, NAS PMID:18003974; IEA
- Grip84 (Gamma-tubulin ring protein 84): colocalizes with, IDA PMID:10037793 | located in, NAS PMID:10037793; NAS PMID:18003974; IEA
- Grip91 (Gamma-tubulin ring protein 91): colocalizes with, IDA PMID:10037793 | located in, NAS PMID:10037793; NAS PMID:18003974; IEA
- Hsp83 (Heat shock protein 83): located in, IDA PMID:10716925
- JTBR (JTBR): colocalizes with, IBA | located in, IEA
- Kat60 (Katanin 60): located in, IDA PMID:17452528; IEA
- Klp10A (Kinesin-like protein at 10A): is active in, IBA | located in, IDA PMID:15958489; IEA
- Klp61F (Kinesin-like protein at 61F): colocalizes with, IDA PMID:18678711
- Lis-1 (Lissencephaly-1): located in, IDA PMID:22764052; IEA
- Lk6 (Lk6 kinase): located in, IDA PMID:9044051
- Map60 (Microtubule-associated protein 60): located in, IDA PMID:14996941; IDA PMID:8590797; IPI with Cp190 PMID:8590797; IDA PMID:9247191
- mats (mob as tumor suppressor): located in, IDA PMID:18245354; IEA
- mira (miranda): located in, IDA PMID:9637686
- Mps1 (Monopolar spindle 1): located in, IDA PMID:22553353
- msps (mini spindles): is active in, IBA | located in, TAS PMID:11433296; IDA PMID:33725482; IEA
- mud (mushroom body defect): located in, IDA PMID:17726110
- Mzt1 (Mitotic spindle organizing protein 1): is active in, IBA | located in, IDA PMID:34660584
- ncd (non-claret disjunctional): located in, IDA PMID:15958489
- Nek2 (Nek2): is active in, IBA | located in, IDA PMID:15572022
- Neurl4 (Neuralized E3 ubiquitin protein ligase 4): located in, IDA PMID:26116656
- Nin (Ninein): located in, IDA PMID:27422905; IEA
- nuf (nuclear fallout): colocalizes with, IDA PMID:16137758 | located in, TAS PMID:11700298
- p120ctn (p120 catenin): located in, IDA PMID:12551951
- Patronin (patronin): located in, IDA PMID:20946984; IDA PMID:31284878; IEA
- polo (polo): is active in, IBA | located in, IDA PMID:11283617; IDA PMID:18832073; IDA PMID:9914376
- Pp4-19C (Protein phosphatase 19C): located in, IDA PMID:9570751; IEA
- Rab11 (Rab11): colocalizes with, IDA PMID:16137758
- Sas-6 (Spindle assembly abnormal 6): is active in, IBA | located in, IDA PMID:19293139; ISS; IEA
- sced (scrambled): colocalizes with, IDA PMID:11146628
- sgg (shaggy): located in, IDA PMID:16570248; IDA PMID:19029800; HDA PMID:25294944; IEA
- Sgt1 (suppressor-of-G2-allele-of-skp1): located in, IDA PMID:19131964
- spas (spastin): located in, IDA PMID:17452528; IEA
- spd-2 (spindle defective 2): located in, IDA PMID:17919907; IDA PMID:18291647
- ssp2 (short spindle 2): located in, HDA PMID:25294944
- sstn (stepping stone): located in, IDA PMID:25540427
- t-Grip128 (testis-specific gamma-tubulin ring protein 128): located in, NAS PMID:34660584
- t-Grip84 (testis-specific gamma-tubulin ring protein 84): located in, NAS PMID:34660584
- t-Grip91 (testis-specific gamma-tubulin ring protein 91): located in, NAS PMID:34660584
- tacc (transforming acidic coiled-coil protein): colocalizes with, IDA PMID:21402878 | is active in, IBA | located in, IDA PMID:10637228; IDA PMID:11827981; IDA PMID:16186253
- Tbcb (Tubulin-binding cofactor B): located in, IDA PMID:22855530
- toc (toucan): located in, IDA PMID:11783007
- wake (wide awake): located in, IDA PMID:25088559

Genes annotated directly: is active in, IBA (36):
aurB, azot, BBS1, CG10053, CG10822, CG13526, CG15602, CG16837, CG17493, CG31802, CG31960, CG3213, CG34297, CG3437, CG5614, CG6980, CG8851, Cnb, Cp110, DCTN2-p50, Girdin, hook, IFT20, Klp59C, Klp59D,
nmdyn-D7, robl37BC, robls54B, Sas-4, Sptz, TpnC25D, TpnC4, TpnC41C, TpnC47D, TpnC73F, Xrcc2

Genes annotated directly: located in, IEA (28):
Nup62 Sec13 CG3769 Git Alms1b p47 BHD Rrp6 ana3 dila dgt5 Gcn5 DCTN4-p62 BBS4 HDAC6 wts Ist1 dgt6 Ote mus101 Alms1a vih Bruce kat80 CG16896
Oseg4 Slmap kat-60L1

Genes annotated directly: is active in, IBA | located in, IEA (10):
- Cdc14 (Cell division cycle 14)
- Cep97 (Centrosomal protein 97kDa)
- CG10834 (uncharacterized protein)
- CG15564 (uncharacterized protein)
- CG31275 (uncharacterized protein)
- CG45105 (uncharacterized protein)
- nudE (nudE)
- robl (roadblock)
- robl22E (robl22E)
- robl62A (robl62A)

Complexes and other annotated entities (3):
- Gamma-tubulin ring complex: located in, NAS PMID:18003974
- Testis-specific gamma-tubulin ring complex: located in, NAS PMID:34660584
- Gamma-tubulin small complex: located in, NAS PMID:10037793

Further genes annotated to more specific terms (8):
- mars (mars)
- Cep290 (Centrosomal protein 290kDa)
- Rcd6 (Reduction in Cnn dots 6)
- CG17816 (uncharacterized protein)
- BBS5 (Bardet-Biedl syndrome 5)
- CG13032 (uncharacterized protein)
- jub (Ajuba LIM protein)
- Zmynd10 (Zinc finger MYND-type containing 10)

GO term: centrosome
A structure comprised of a core structure (in most organisms, a pair of centrioles) and peripheral material from which a microtubule-based structure, such as a spindle apparatus, is organized. Centrosomes occur close to the nucleus during interphase in many eukaryotic cells, though in animal cells it changes continually during the cell-division cycle.
Identifier: GO:0005813
Parent terms: is a microtubule organizing center
Child terms with annotated genes: pericentriolar material (12); spindle pole centrosome (5); centriolar satellite (6)
